Organism: Rattus norvegicus
Source: Gene Ontology annotations
Aspect: molecular function
Evidence codes: IBA biological aspect of ancestor; IEA electronic annotation; ISO sequence orthology; ISS sequence or structural similarity

Genes annotated directly (3):
- Alkbh5 (alkB homolog 5, RNA demethylase): enables, IEA; ISS; IBA; ISO
- Fto (FTO, alpha-ketoglutarate dependent dioxygenase): enables, IEA; ISS; IBA; ISO
- Mettl3 (methyltransferase 3, N6-adenosine-methyltransferase complex catalytic subunit): contributes to, IEA

GO term: mRNA N6-methyladenosine dioxygenase activity
Catalysis of the oxidative demethylation of N6-methyladenosine RNA, with concomitant decarboxylation of 2-oxoglutarate and releases oxidized methyl group on N6-methyladenosine as formaldehyde.
Identifier: GO:1990931
Synonyms: mRNA N(6)-methyladenine demethylase; mRNA N(6)-methyladenosine dioxygenase activity
Parent terms: is a oxidative RNA demethylase activity
